GO term: nitric oxide biosynthetic process
Species: Xenopus laevis
Database: Gene Ontology annotations
Description: The chemical reactions and pathways resulting in the formation of nitric oxide, nitrogen monoxide (NO), a colorless gas only slightly soluble in water.
Identifier: GO:0006809
Synonyms: nitric oxide anabolism; nitric oxide biosynthesis; nitric oxide formation; nitric oxide synthesis
Parent terms: is a biosynthetic process; is a nitric oxide metabolic process
Aspect: biological process
Evidence codes: IEA electronic annotation; ISS sequence or structural similarity

Genes annotated directly (1):
- slc7a6.L (solute carrier family 7 (amino acid transporter light chain, y+L system), member 6 L homeolog): acts upstream of or within, ISS

Genes annotated directly: acts upstream of or within, IEA (4):
nos1.L nos2.L nos2.S nos3.L
